Set: U 0126 TTD 00011612
Species: Homo sapiens
Database: Enrichr library DSigDB
Set type: genes related to a drug: targets, kinase assay hits, perturbation signatures and literature links
Resource: http://tanlab.ucdenver.edu/DSigDB/DSigDBv1.0/

Genes (19):
ALOX15, CYP1A2, CYP2D6, CYP3A4, EGFR, EHMT2, GAA, GLS, GMNN, HPGD, HSD17B10, MAP3K1, MAP3K2, MAPK1, MAPT, RGS4, STK33, TDP1, VDR
